Organism: Gallus gallus
Source: Gene Ontology annotations
Aspect: biological process
Evidence codes: IBA biological aspect of ancestor; IEA electronic annotation; ISS sequence or structural similarity

Genes annotated directly (2):
- GABBR2: involved in, IBA; IEA
- GABRB3: involved in, IEA; ISS

Genes annotated directly: involved in, IEA (10):
- GABRG1
- GABRA1
- GABRA6
- GABRA4
- GABRG2
- GABRG3
- GABRA5
- GABRD
- GABRE
- GABRA2

Genes annotated directly: involved in, IBA (5):
GNAI2 PLCL1 GPR156 PLCL2 PIBPPDD4L

GO term: gamma-aminobutyric acid signaling pathway
The series of molecular signals generated by the binding of gamma-aminobutyric acid (GABA, 4-aminobutyrate), an amino acid which acts as a neurotransmitter in some organisms, to its receptor on the surface of a target cell.
Identifier: GO:0007214
Synonyms: 4-aminobutanoate signaling pathway; 4-aminobutanoate signalling pathway; 4-aminobutyrate signaling pathway; 4-aminobutyrate signalling pathway; GABA signaling pathway; GABA signalling pathway
Parent terms: is a cell-cell signaling
